Organism: Xenopus tropicalis
Source: Gene Ontology annotations
Aspect: cellular component
Evidence codes: IBA biological aspect of ancestor

Genes annotated directly (1):
- itga2: part of, IBA

GO term: integrin alpha2-beta1 complex
An integrin complex that comprises one alpha2 subunit and one beta1 subunit.
Identifier: GO:0034666
Synonyms: VLA-2 complex
Parent terms: is a integrin complex
